CPEB1 (Homo sapiens): relations recorded in curated interaction databases

CPEB1 interacts with AGO1 (IntAct/BioGRID) [PMID 35140242]; AGO2 (IntAct/BioGRID) [PMID 35140242]; AGO3 (IntAct/BioGRID) [PMID 35140242]; ANKHD1 (IntAct/BioGRID) [PMID 35140242]; ANKRD17 (IntAct/BioGRID) [PMID 35140242]; APBA3 (IntAct/BioGRID) [PMID 28514442, 33961781]; APP (BioGRID) [PMID 21244100, 21832049]; ATAD3A (IntAct/BioGRID) [PMID 35140242]; ATXN2 (IntAct/BioGRID) [PMID 35140242]; AURKA (BioGRID) [PMID 15966895]; CC2D1A (IntAct/BioGRID) [PMID 35140242]; CCAR2 (IntAct/BioGRID) [PMID 35140242]; CCDC85C (IntAct/BioGRID) [PMID 35140242]; CEP85 (IntAct/BioGRID) [PMID 35140242]; CNOT1 (IntAct/BioGRID) [PMID 35140242]; CNOT10 (IntAct/BioGRID) [PMID 35140242]; CNOT11 (IntAct/BioGRID) [PMID 35140242]; CNOT2 (IntAct/BioGRID) [PMID 35140242]; CNOT3 (IntAct/BioGRID) [PMID 35140242]; CNOT7 (IntAct/BioGRID) [PMID 35140242]; CNOT8 (IntAct/BioGRID) [PMID 35140242]; CNOT9 (IntAct/BioGRID) [PMID 35140242]; CPEB4 (IntAct) [PMID 26197342]; CPSF1 (IntAct/BioGRID) [PMID 35140242]; CREB1 (BioGRID) [PMID 33961781].
CPEB1 interacts with CSTF2 (IntAct/BioGRID) [PMID 28514442, 35140242]; CSTF2T (IntAct/BioGRID) [PMID 28514442, 33961781]; DCP1A (IntAct/BioGRID) [PMID 35140242]; DCP1B (IntAct/BioGRID) [PMID 35140242]; DDX50 (IntAct/BioGRID) [PMID 35140242]; DHX30 (IntAct/BioGRID) [PMID 35140242]; DHX36 (IntAct/BioGRID) [PMID 35140242]; DYNLRB1 (HPRD) [PMID 12629046]; EDC3 (IntAct/BioGRID) [PMID 35140242]; EDC4 (IntAct/BioGRID) [PMID 35140242]; EIF4ENIF1 (IntAct/BioGRID) [PMID 35140242]; ELAVL1 (IntAct/BioGRID) [PMID 35140242]; ELAVL2 (IntAct/BioGRID) [PMID 35140242]; FAM120A (IntAct/BioGRID) [PMID 35140242]; FBRSL1 (IntAct/BioGRID) [PMID 35140242]; FIP1L1 (IntAct/BioGRID) [PMID 35140242]; FUBP3 (IntAct/BioGRID) [PMID 35140242]; GAN (IntAct/BioGRID) [PMID 28514442, 33961781]; GARRE1 (IntAct/BioGRID) [PMID 35140242]; GBP5 (IntAct/BioGRID) [PMID 28514442, 33961781]; GIGYF1 (IntAct/BioGRID) [PMID 35140242]; GIGYF2 (IntAct/BioGRID) [PMID 35140242]; GTPBP1 (IntAct/BioGRID) [PMID 35140242]; HELZ (IntAct/BioGRID) [PMID 35140242]; HNRNPL (IntAct/BioGRID) [PMID 35140242].
CPEB1 interacts with HNRNPR (IntAct/BioGRID) [PMID 35140242]; HNRNPUL1 (IntAct/BioGRID) [PMID 35140242]; HSPA4 (IntAct/BioGRID) [PMID 35140242]; HSPA4L (IntAct/BioGRID) [PMID 35140242]; HSPH1 (IntAct/BioGRID) [PMID 35140242]; IGF2BP1 (IntAct/BioGRID) [PMID 35140242]; IGF2BP2 (IntAct/BioGRID) [PMID 35140242]; IGF2BP3 (IntAct/BioGRID) [PMID 35140242]; ILF2 (IntAct/BioGRID) [PMID 35140242]; IRAK1 (IntAct/BioGRID) [PMID 35140242]; KIAA1671 (IntAct/BioGRID) [PMID 35140242]; KIF1B (HPRD) [PMID 12629046]; LARP1 (IntAct/BioGRID) [PMID 35140242]; LARP4 (IntAct/BioGRID) [PMID 35140242]; LARP4B (IntAct/BioGRID) [PMID 35140242]; LGALS3BP (IntAct/BioGRID) [PMID 35140242]; LSM14A (IntAct/BioGRID) [PMID 35140242]; LSM14B (IntAct/BioGRID) [PMID 35140242]; MAGED1 (IntAct/BioGRID) [PMID 35140242]; MAP2 (HPRD) [PMID 12629046]; MARF1 (IntAct/BioGRID) [PMID 35140242]; MATR3 (IntAct/BioGRID) [PMID 35140242]; MCRIP2 (IntAct/BioGRID) [PMID 35140242]; MESD (BioGRID) [PMID 33961781]; METAP1D (IntAct/BioGRID) [PMID 28514442, 33961781].
CPEB1 interacts with MOV10 (IntAct/BioGRID) [PMID 35140242]; MSI2 (IntAct/BioGRID) [PMID 35140242]; MYCBP (IntAct/BioGRID) [PMID 35140242]; NKRF (IntAct/BioGRID) [PMID 35140242]; NMD3 (IntAct/BioGRID) [PMID 28514442, 33961781]; OFD1 (IntAct/BioGRID) [PMID 35140242]; OTUD4 (IntAct/BioGRID) [PMID 35140242]; PABPC1 (IntAct/BioGRID) [PMID 35140242]; PABPC4 (IntAct/BioGRID) [PMID 35140242]; PAN3 (IntAct/BioGRID) [PMID 35140242]; PATL1 (IntAct/BioGRID) [PMID 35140242]; PFDN1 (IntAct/BioGRID) [PMID 35140242]; PIN1 (BioGRID) [PMID 26456073]; PPP1R13B (IntAct/BioGRID) [PMID 35140242]; PRRC2A (IntAct/BioGRID) [PMID 35140242]; PRRC2B (IntAct/BioGRID) [PMID 35140242]; PRRC2C (IntAct/BioGRID) [PMID 35140242]; PUM1 (IntAct/BioGRID) [PMID 35140242]; PUM2 (IntAct/BioGRID) [PMID 35140242]; PURA (IntAct/BioGRID) [PMID 35140242]; PURB (IntAct/BioGRID) [PMID 35140242]; R3HDM1 (IntAct/BioGRID) [PMID 35140242]; R3HDM2 (IntAct/BioGRID) [PMID 35140242]; RACK1 (IntAct/BioGRID) [PMID 35140242]; RBMS1 (IntAct/BioGRID) [PMID 35140242].
CPEB1 interacts with RC3H1 (IntAct/BioGRID) [PMID 35140242]; RNF214 (IntAct/BioGRID) [PMID 35140242]; RPL39 (BioGRID) [PMID 35140242]; RPS10 (IntAct/BioGRID) [PMID 35140242]; RPS11 (IntAct/BioGRID) [PMID 35140242]; RPS13 (IntAct/BioGRID) [PMID 35140242]; RPS15 (IntAct/BioGRID) [PMID 35140242]; RPS19 (IntAct/BioGRID) [PMID 35140242]; RPS24 (IntAct/BioGRID) [PMID 35140242]; SLC16A7 (IntAct/BioGRID) [PMID 21988832]; SMAP2 (IntAct/BioGRID) [PMID 35140242]; SMG5 (IntAct/BioGRID) [PMID 35140242]; SMG7 (IntAct/BioGRID) [PMID 35140242]; STAU1 (IntAct/BioGRID) [PMID 35140242]; STAU2 (IntAct/BioGRID) [PMID 35140242]; STRBP (IntAct/BioGRID) [PMID 35140242]; SUGP2 (IntAct/BioGRID) [PMID 35140242]; SYMPK (IntAct/BioGRID) [PMID 22727665, 28514442, 33961781, 35140242]; SYNCRIP (IntAct/BioGRID) [PMID 35140242]; TNRC6A (IntAct/BioGRID) [PMID 35140242]; TNRC6B (IntAct/BioGRID) [PMID 35140242]; TNRC6C (IntAct/BioGRID) [PMID 35140242]; TTC31 (IntAct/BioGRID) [PMID 35140242]; UBAP2 (IntAct/BioGRID) [PMID 35140242]; UBAP2L (IntAct/BioGRID) [PMID 35140242].
CPEB1 interacts with UNK (IntAct/BioGRID) [PMID 35140242]; UPF1 (IntAct/BioGRID) [PMID 35140242]; USP54 (IntAct/BioGRID) [PMID 35140242]; XRN1 (IntAct/BioGRID) [PMID 35140242]; XRN2 (IntAct/BioGRID) [PMID 35140242]; YBX1 (IntAct/BioGRID) [PMID 35140242]; YBX3 (IntAct/BioGRID) [PMID 35140242]; YTHDF1 (IntAct/BioGRID) [PMID 35140242]; YTHDF2 (IntAct/BioGRID) [PMID 35140242]; YTHDF3 (IntAct/BioGRID) [PMID 35140242]; YWHAH (IntAct/BioGRID) [PMID 35140242]; ZC3HAV1 (IntAct/BioGRID) [PMID 35140242]; ZCCHC3 (IntAct/BioGRID) [PMID 35140242]; ZFP36 (BioGRID) [PMID 29395067]; ZFR (IntAct/BioGRID) [PMID 35140242].